# PMC3578734 F1

Organism: Homo sapiens
Source: Enrichr library PFOCR Pathways 2023
Set type: genes read from a pathway figure of a published paper
Resource: https://pfocr.wikipathways.org/

Genes (9):
- BAD (BCL2 associated agonist of cell death)
- CBL (Cbl proto-oncogene)
- GAB2 (GRB2 associated binding protein 2)
- GRB2 (growth factor receptor bound protein 2)
- MDM2 (MDM2 proto-oncogene)
- MYC (MYC proto-oncogene, bHLH transcription factor)
- RUNX1 (RUNX family transcription factor 1)
- SMAD4 (SMAD family member 4)
- TGFBR1 (transforming growth factor beta receptor 1)

Study: PMC3578734
